Disease: 46,XY sex reversal 2
Species: Homo sapiens
Database: GenCC gene-disease validity submissions
Identifier: MONDO:0010226

Genes (1):
- NR0B1 (nuclear receptor subfamily 0 group B member 1): moderate (x-linked, Ambry Genetics)
